Disease: asphyxiating thoracic dystrophy 4
Species: Caenorhabditis elegans
Database: Alliance of Genome Resources disease annotations
Description: An asphyxiating thoracic dystrophy has material basis in compound heterozygous mutation in the TTC21B gene on chromosome 2q24.
Identifier: DOID:0110088
Synonyms: ATD4; short-rib thoracic dysplasia 4 with or without polydactyly; SHORT-RIB THORACIC DYSPLASIA 4 WITH POLYDACTYLY; SRTD4
Parent terms: is a asphyxiating thoracic dystrophy; is a autosomal recessive disease; is a respiratory failure
Evidence codes: IEA electronic annotation

Associated genes (1):
- ift-139 (Tetratricopeptide repeat protein 21 homolog): implicated via orthology, IEA based on TTC21B (Hsa)
